Organism: Homo sapiens
Source: miEAA, GO Annotations indirect mature

microRNAs (50):
- hsa-miR-1-3p
- hsa-miR-1224-5p
- hsa-miR-1249-5p
- hsa-miR-140-3p
- hsa-miR-147a
- hsa-miR-15b-5p
- hsa-miR-223-5p
- hsa-miR-28-5p
- hsa-miR-297
- hsa-miR-29a-3p
- hsa-miR-29b-3p
- hsa-miR-29c-3p
- hsa-miR-30a-5p
- hsa-miR-3139
- hsa-miR-3150b-3p
- hsa-miR-32-5p
- hsa-miR-34a-5p
- hsa-miR-3911
- hsa-miR-3915
- hsa-miR-3924
- hsa-miR-4302
- hsa-miR-4455
- hsa-miR-4510
- hsa-miR-4524a-3p
- hsa-miR-4689
- hsa-miR-4711-3p
- hsa-miR-4779
- hsa-miR-4784
- hsa-miR-4796-5p
- hsa-miR-484
- hsa-miR-511-3p
- hsa-miR-567
- hsa-miR-574-5p
- hsa-miR-6127
- hsa-miR-6129
- hsa-miR-6130
- hsa-miR-6133
- hsa-miR-6760-5p
- hsa-miR-6797-5p
- hsa-miR-6818-5p
- hsa-miR-6858-5p
- hsa-miR-6867-5p
- hsa-miR-6894-5p
- hsa-miR-708-5p
- hsa-miR-7113-5p
- hsa-miR-7154-3p
- hsa-miR-765
- hsa-miR-766-5p
- hsa-miR-7847-3p
- hsa-miR-92b-3p

microRNA set: ectodermal cell differentiation (GO:0010668)
